Organism: Homo sapiens
Source: ChEA3 tissue library, muscle
Content: genes co-expressed with the factor in samples of this tissue

Co-expressed genes (300):
UTP15 RLIG1 AASDH USP16 CRNKL1 DPM1 ERGIC2 TYW2 SLC2A3P4 EXOSC3 TGS1 EIF2A RANBP2 ZNF484 DCAF13P3 RGPD8 SNX29P1 PSMD14 FAIM AC125232.1 PRMT9 GORAB MED23 HSPA14 AC067945.3
FEM1B PSMD12 TCEA1P4 WDR70 SLC30A9 TRIM23 SUMO2P1 NEMF HTATSF1P2 DPRXP5 ZC3H15 LIG4 AP000275.65 RP11-686D22.7 DHX29 RPL22L1 ESF1 CYLD RP11-111F16.2 XXBAC-B476C20.11 AC019097.7 PRELID3B WDR35 EMG1 SLC25A32
ZNF189 VDAC1P4 RP11-601I15.1 SOCS4 EXOSC3P1 SPDYA UPRT DCUN1D1 TAF1A MDFIC AL022067.1 NUDCD2 TUT7 TXNL4A HNRNPCP8 DNAAF11 PGAM1P7 TMF1 AP4E1 SLC25A24 CAPN7 CCNH SMU1 SERPINB7 ODR4
RP11-108A14.2 CFAP206 S100A13 PUM3 GPHRA MAK16 MAP1LC3BP1 CCZ1B PTGES3P3 KB-67B5.12 COX20P1 PABPC1P1 RP5-1065J22.4 TAS2R19 BPNT1 SUMO2P6 RP11-51L5.5 RP11-447L10.1 TM2D1 AGGF1 EIF2S1 RP11-321N4.5 TPM3P7 AC092646.2 SLC2A3P1
IFT57 SNRPGP2 NPM1P51 RP11-152F13.10 RSL24D1P1 PGAM4 FOXN2 CCNT1 EIF3A RP11-181C21.4 VDAC1P13 CEP76 TNPO1 COG5 PABPC1P2 RP11-536L3.4 USP50 NAMPTP1 MFSD1 NAA15 PMS2 HAO1 PGAM1P6 RBAK HNRNPCP3
PNRC2P1 RNF6 MTIF2 RP11-561B11.2 ZW10 SERPINB4 ACSL3 ZNF221 BAG5 YWHABP2 NPM1 EPGN RP11-490H24.5 AC097721.1 ARL14EP RP11-364P2.2 NDUFB4P1 YAP1P1 RP11-611O2.3 C3orf38 ZFAND1 AP004289.2 WDR36 TIFA CTD-2132N18.3
GJA1P1 PGAM1P12 PKMP5 RAB5CP1 TBC1D31 SPIRE1 ZKSCAN5 SPCS3 C8A POLR3F PLOD2 ARMC2 PTGR1 CYP2F1 ATR ARF4P3 VDAC1P1 GLULP3 RPS10-NUDT3 SPIN2B PRELID3BP1 POLR3DP1 TMEM184C LTN1 ETF1
UBE2CP1 TUBGCP5 PIK3CA BANF1P3 SEC63P1 NEK1 CDH12P4 RPS6KC1 ATG12P2 NFU1 WDR75 SFPQP1 MTCO1P55 KLHL11 LIN7C ZSCAN29 PALB2 ZNF81 RARS1 RP11-56B16.1 INTS4 AL109923.1 RP13-225O21.5 HEPHL1 PLRG1
PCF11 SLC4A7 RAB3GAP2 GLB1L NCKAP1 ARL5AP4 STK16 PIK3R4 XPOTP1 CENPCP1 RPL37P15 ZNF281 THAP5 MSANTD4 WASHC4 NAA35 BTBD8 TRAPPC8 RPEP1 ZNF461 UBA5 RP11-106D4.3 TRIP11 RSL24D1P3 THOC1
RP11-49K24.6 LRRC34 CEBPZ RP11-476C8.2 PPP1R42 CDH12P1 CDH12P3 RP11-974F13 AE000658.25 RP11-618P17.4 GTF2IRD1P1 CTD-2319I12.10 TUBBP2 RPL7P17 UTP6 UBA6 HSD17B4 RP11-115A14.1 LSM6 ATL2 BLTP3B HSPA8P18 SNX16 MED6 ARF4P1
VDAC1 SRSF5 RP11-452D12.1 ZNF350 SLC22A4 PLA2G4A RP11-72K17.2 AP1AR LSM12P1 UTP20 RP11-339A11.1 IPO11 SAR1AP4 DHX40 RP4-593M8.1 ATP5PBP6 SKIC3 RPSAP57 ATP6V1C1 INTS2 AC007677.2 PRMT1P1 UBQLN1 RLIM RGPD1
SNRPG GALK2 KCNV2 VTA1 MRPL2P1 VRK2 R3HCC1L ANKRD26 NOC3L CCDC186 PARN TMA16P2 PTPN22 DHX32 CTB-161J7.1 ZBTB11 POLR1F EAF2 CAAP1 PRMT3 G3BP1 ZSCAN20 RIMKLBP1 TNFRSF10A SRPRB

Transcription factor: GZF1 (GDNF inducible zinc finger protein 1)
